Listeria monocytogenes 08-5578: curated Gene Ontology annotations
Source: UniProt-GOA
Evidence codes: ISS sequence or structural similarity

extracellular region (cellular component, GO:0005576)
- hly (Listeriolysin O): located in, ISS

host cell membrane (cellular component, GO:0033644)
- hly: located in, ISS

host cell plasma membrane (cellular component, GO:0020002)
- hly: located in, ISS
